Organism: Drosophila melanogaster
Source: Alliance of Genome Resources curated wild-type expression

Genes expressed here (2):
- gce (germ cell-expressed bHLH-PAS): (adult stage, in situ reporter) PMID:28522854
- Met (Methoprene-tolerant): (adult stage, in situ reporter) PMID:28522854

Further genes annotated to more specific terms (1):
- dnc (dunce)

Structure: nodulus 3
Third most dorsal (most ventral) nodulus. Three distinct domains can be identified: a posterior one, a medial one and an anterior one.
Identifier: FBbt:00111054
Synonyms: NO III; NO3; nodulus layer 3; nodulus subunit III
Parent terms: is a nodulus
Child terms with annotated genes: nodulus 3 posterior domain (1)
